microRNA set: chr17 34841809 34857632
Species: Mus musculus
Database: miEAA, miRBase Cluster precursor

microRNAs (3):
mmu-mir-6970, mmu-mir-6971, mmu-mir-6972
